Organism: Homo sapiens
Source: Harmonizome dataset HPO Gene-Disease Associations
Set type: phenotype
Association: gene-phenotype associations by mapping disease genes to disease phenotypes
Measurement: association by data aggregation

Genes (84):
TMEM216, RAPSN, CRPPA, PLG, TMEM138, DOK7, VSX1, SOX11, COL1A1, WDPCP, OFD1, NRAS, GPC3, RPGRIP1, ZSWIM6, TMEM231, FLNA, SMARCA4, FKRP, HYLS1, H19, TMEM237, BUB3, CDKN1C, ARID1B,
TCTN2, CC2D2A, KRAS, GLI3, TBC1D24, ATP6V0A2, PIEZO2, POMGNT1, B4GALT1, COL4A1, SMARCB1, KIF7, EBP, CSPP1, B3GNT1, KCNQ1OT1, RPGRIP1L, CEP57, ABCC9, BUB1B, SMARCE1, ASXL1, EVC, B3GALNT2, POMGNT2,
ZBTB20, POMK, NPHP3, RXYLT1, DHCR7, POMT1, POMT2, B9D1, GDF6, CCDC22, PSAT1, CEP290, LARGE1, FTO, SEMA3E, FGFR2, BUB1, CHD7, MKS1, HRAS, B9D2, AP1S2, ARID1A, WASHC5, TMEM67,
NOTCH2, FKTN, ABAT, EVC2, FLVCR2, NSD1, GPC4, PHGDH, COL1A2

Gene set: abnormality of the posterior cranial fossa
An abnormality of the fossa cranii posterior (the posterior fossa), which is made up primarily of the occipital bone and which surrounds to the foramen magnum. (Human Phenotype Ontology, HP_0000932)
Link: http://compbio.charite.de/hpoweb/showterm?id=HP:0000932
